# neurodevelopmental disorder with short stature, prominent forehead, and feeding difficulties

Organism: Xenopus laevis
Source: Alliance of Genome Resources disease annotations
Evidence codes: IEA electronic annotation

An diphthamide deficiency syndrome characterized by distinct craniofacial features, multisystem dysfunction, profound neurodevelopmental delays, and neonatal death that has material basis in homozygous or compound heterozygous mutation in the DPH5 gene on chromosome 1p21.2.

Associated genes (1):
- dph5.S (diphthamide biosynthesis 5 S homeolog): implicated via orthology, IEA based on DPH5 (Hsa)

Identifier: DOID:0070479
Synonyms: DPH5-RELATED DIPHTHAMIDE-DEFICIENCY SYNDROME; NEDSFF
Parent terms: is a diphthamide deficiency syndrome; is a Neurodevelopmental Disorders
